ribose 1-dehydrogenase (NADP+) activity
Macaca mulatta, Gene Ontology annotations

Catalysis of the reaction: H2O + NADP+ + ribofuranose = D-ribonate + 2 H+ + NADPH.

Identifier: GO:0050259
Parent terms: is a oxidoreductase activity, acting on the CH-OH group of donors, NAD or NADP as acceptor
Aspect: molecular function
Evidence codes: IEA electronic annotation

Genes annotated directly (1):
- DHDH (dihydrodiol dehydrogenase): enables, IEA
